MSH4 (Homo sapiens): relations recorded in curated interaction databases

MSH4 interacts with ABL1 (IntAct) [PMID 16397227]; BLM (HPRD) [PMID 11950880]; CFTR (IntAct) [PMID 35156780]; DMC1 (BioGRID/HPRD) [PMID 11950880, 15489243]; EIF3F (IntAct/BioGRID) [PMID 23725059]; GPS2 (BioGRID/HPRD) [PMID 16122992]; JAZF1 (IntAct) [PMID 35016035]; MLH1 (BIND/BioGRID/HPRD) [PMID 10928988, 32814904]; MLH3 (BioGRID/HPRD) [PMID 12095912, 32814904]; MSH5 (BIND/IntAct/BioGRID/HPRD) [PMID 9787078, 10029069, 12591739, 15304223, 15489243, 16122992 and 3 more]; RAD51 (BioGRID) [PMID 11950880, 15489243]; RPA1 (BioGRID/HPRD) [PMID 11950880]; VBP1 (BioGRID/HPRD) [PMID 12591739, 23964080]; VCP (BioGRID) [PMID 23964080]; VHL (BioGRID) [PMID 23964080].
MSH4 is in a complex with GPS2 (CORUM) [PMID 16122992]; MSH5 (CORUM) [PMID 16122992].